Disease: periventricular nodular heterotopia 7
Species: Drosophila melanogaster
Database: Alliance of Genome Resources disease annotations
Description: A periventricular nodular heterotopia characterized by abnormal neuronal migration during brain development resulting in delayed psychomotor development and intellectual disability; some patients develop seizures that has material basis in heterozygous mutation in the NEDD4L gene on chromosome 18q21.
Identifier: DOID:0061270
Synonyms: NEDD4L-RELATED CONDITION; periventricular nodular heterotopia with syndactyly, cleft palate and developmental delay; PVNH7
Parent terms: is a periventricular nodular heterotopia; is a autosomal dominant disease; is a syndactyly; is a cleft palate; is a Developmental Disabilities
Evidence codes: IEA electronic annotation

Associated genes (1):
- Nedd4 (Nedd4): implicated via orthology, IEA based on NEDD4L (Hsa)
